GO term: cholesterol binding
Species: Gallus gallus
Database: Gene Ontology annotations
Description: Binding to cholesterol (cholest-5-en-3-beta-ol); the principal sterol of vertebrates and the precursor of many steroids, including bile acids and steroid hormones.
Identifier: GO:0015485
Parent terms: is a sterol binding; is a alcohol binding
Aspect: molecular function
Evidence codes: IBA biological aspect of ancestor; IEA electronic annotation; ISS sequence or structural similarity

Genes annotated directly (8):
- CETP (cholesteryl ester transfer protein): enables, IBA
- LOC112532644 (steroidogenic acute regulatory protein, mitochondrial-like): enables, IEA; IBA
- NFE2L1 (nuclear factor, erythroid 2 like 1): enables, ISS PMID:29149604
- NPC1 (NPC intracellular cholesterol transporter 1): enables, IBA
- OSBPL6 (oxysterol binding protein like 6): enables, IBA
- SMO (smoothened, frizzled class receptor): enables, IEA; ISS
- STAR (steroidogenic acute regulatory protein): enables, IEA; IBA
- STARD3 (StAR related lipid transfer domain containing 3): enables, IEA; IBA

Genes annotated directly: enables, IEA (16):
- VDAC2 (voltage dependent anion channel 2)
- TMEM173 (transmembrane protein 173)
- MINAR2 (membrane integral NOTCH2 associated receptor 2)
- NINJ2 (ninjurin 2)
- SCARB2 (scavenger receptor class B member 2)
- SCP2 (sterol carrier protein 2)
- FABP9 (fatty acid binding protein 9)
- SIDT1 (SID1 transmembrane family member 1)
- STARD3NL (STARD3 N-terminal like)
- CD81 (CD81 molecule)
- GPR155 (G protein-coupled receptor 155)
- APOA1 (apolipoprotein AI)
- FABP1 (fatty acid binding protein 1)
- STARD4 (StAR related lipid transfer domain containing 4)
- PTCH1 (patched 1)
- ANXA6 (annexin A6)

Genes annotated directly: enables, IBA; IEA (9):
- GRAMD1B (GRAM domain containing 1B)
- GRAMD1C (GRAM domain containing 1C)
- OSBP2 (oxysterol binding protein 2)
- OSBPL10 (oxysterol binding protein like 10)
- OSBPL2 (oxysterol binding protein like 2)
- OSBPL5 (oxysterol binding protein like 5)
- OSBPL7 (oxysterol binding protein like 7)
- OSBPL8 (oxysterol binding protein like 8)
- STARD5 (StAR related lipid transfer domain containing 5)
